GO term: regulation of RNA stability
Species: Danio rerio
Database: Gene Ontology annotations
Description: Any process that modulates the propensity of RNA molecules to degradation. Includes processes that both stabilize and destabilize RNAs.
Identifier: GO:0043487
Parent terms: is a regulation of catabolic process; is a post-transcriptional regulation of gene expression; is a regulation of RNA metabolic process; is a regulation of biological quality
Regulates: regulates RNA catabolic process
Child terms with annotated genes: regulation of tRNA stability (1); regulation of mRNA stability (79); RNA stabilization (26); RNA destabilization (44)
Aspect: biological process
Evidence codes: IMP mutant phenotype

Genes annotated directly (2):
- heatr1 (HEAT repeat containing 1): acts upstream of or within, IMP PMID:16531401
- henmt1 (HEN methyltransferase 1): acts upstream of or within, IMP PMID:20859253

Further genes annotated to more specific terms (82):
ago2, ago3b, alkbh5, carhsp1, cnot1, cnot2, cnot3a, cnot4a, cnot6l, cnot7, cnot9, csdc2b, dazl, dcp1a, dcps, dicer1, dis3l2, dnd1, elavl1a, elavl1b, elavl4, fastk, fastkd1, fastkd2, fastkd3,
fastkd4, fastkd5, fxr1, gdnfa, gtpbp3, helz, hnrnpa0a, igf2bp1, igf2bp2a, igf2bp2b, igf2bp3, larp1, larp1b, meioc, mettl14, mettl16, mettl3, mov10b.1, mov10b.2, naf1, nocta, noctb, pabpn1l, pan2, pan3,
parn, patl1, patl2, pde12, plekhn1, pum1, qkia, rbm24a, rbm24b, rc3h1b, samd4a, samd4b, sb:cb81, tent4a, tent4b, tent5aa, tent5c, tent5d, tut1, tut4, tut7, vip, ybx1, ythdf2, zc3h12aa,
zc3h12ab, zc3h14, zcchc17, zfp36l1a, zfp36l2, zgc:114130, zgc:162730
